Disease: prostate disease
Species: Homo sapiens
Database: Rat Genome Database disease ontology annotations
Description: Pathological processes involving the PROSTATE or its component tissues.
Identifier: DOID:47
Synonyms: prostatic disease; prostatic diseases
Parent terms: is a male reproductive system disease
Child terms with annotated genes: prostatic hypertrophy (35); prostate calculus (1); prostatitis (12); Prostatic Neoplasms (1898)
Further genes annotated only to more specific terms: 1910
Evidence codes: EXP inferred from experiment

Genes annotated directly (1):
- OXT (oxytocin/neurophysin I prepropeptide): EXP from CTD PMID:17492653
